Organism: Homo sapiens
Source: Gene Ontology annotations
Aspect: biological process
Evidence codes: IBA biological aspect of ancestor; IMP mutant phenotype

Genes annotated directly (2):
- AMN (amnion associated transmembrane protein): involved in, IBA
- GSN (gelsolin): involved in, IMP PMID:24601799

Further genes annotated to more specific terms (1):
- EDNRA (endothelin receptor type A)

GO term: renal protein absorption
A renal system process in which proteins are taken up from the collecting ducts, glomerulus and proximal and distal loops of the nephron. In non-mammalian species, absorption may occur in related structures (e.g. protein absorption is observed in nephrocytes in Drosophila, see PMID:23264686).
Identifier: GO:0097017
Parent terms: is a renal absorption
Child terms with annotated genes: renal albumin absorption (1)
